Organism: Homo sapiens
Source: Enrichr library Rummagene signatures
Set type: gene sets mined from supplementary tables of open-access papers
Resource: https://rummagene.com/

Labelled up (705):
AARS1, AATF, ACOT7, ACY1, ADAP1, AGPAT5, AHCY, AHR, AHSA1, AIFM1, AIMP1, AIMP2, AK2, AK4, AK4P3, AKAP1, ALAD, ALCAM, ALDH7A1, ALYREF, ANP32B, ANP32E, APEX1, ARHGDIG, ARL5A,
ATAD3A, ATAD3B, ATAD3C, ATF3, ATF6, ATP5MC1, ATP5MK, ATP5PB, AZIN1, B4GALT5, BAG2, BANF1, BATF, BCAP29, BCCIP, BCL2L1, BHLHE40, BLOC1S4, BOLA3, BOP1, BSPRY, BST2, BTG3, CABLES1, CACYBP,
CARS1, CASP3, CASP4, CASP5, CBX3, CCDC50, CCL18, CCL3, CCL3L1, CCL3L3, CCL4, CCL4L1, CCL4L2, CCR5, CCR8, CCT3, CCT4, CCT5, CCT7, CD200, CD24, CD274, CD83, CDCA7, CDK2,
CDK6, CDKN1A, CDV3, CEP83, CFDP1, CHAF1B, CHCHD10, CHCHD2, CHCHD2P9, CHORDC1, CHST2, CIART, CISH, CLIC4, CLNS1A, CLPP, CNIH4, COPS2, COPS6, COQ10B, COQ7, COX5B, COX6C, COX7B, CPD,
CRABP2, CRELD2, CRLS1, CRTAM, CTLA4, CTSZ, CXCL10, CYC1, CYP20A1, DCAF13, DCTD, DDT, DDTL, DDX1, DDX20, DDX27, DDX3X, DDX56, DENR, DGAT2, DHRS13, DIMT1, DKC1, DNAJC11, DNAJC19,
DNAJC2, DNAJC21, DOHH, DPAGT1, DPY30, DRG2, DUS2, DUSP4, DUSP5, DYNC2I2, DYNLL2, E2F3, E2F5, EBNA1BP2, ECD, EEA1, EED, EEF1AKMT1, EEF1E1, EGR2, EIF2B1, EIF2B3, EIF2B4, EIF2B5, EIF3B,
EIF3C, EIF3CL, EIF3G, EIF4A1, EIF4E, EIF4H, EIF5A, EIF5AL1, EIF6, ELAC2, ELOC, ELP5, EMC4, EOMES, EPRS1, ERO1A, EZH2, FAM162A, FAM185A, FBL, FBXW8, FDX2, FKBP2, FKBP4, FLNB,
FNIP2, FOS, FOSL1, FTSJ3, FURIN, FUS, GABARAPL1, GABARAPL3, GADD45B, GADD45G, GALK1, GAPDH, GAR1, GEM, GET1, GFI1, GFM1, GINS2, GMPPB, GNL2, GNPNAT1, GOT2, GRWD1, GSDME, GSPT1,
GSR, GSTO1, GTF2E2, GTF2H4, GTF3C5, GZMB, GZMH, HACD1, HARS1, HAT1, HAX1, HCCS, HDGF, HEATR1, HEATR3, HGH1, HIC1, HIF1A, HMGB1, HNRNPA3, HNRNPAB, HPDL, HSF2, HSP90AB1, HSP90AB3P,
HSPA4, HSPA5, HSPA8, HSPE1, IARS1, IER3, IFIT3, IFITM2, IFITM3, IFNG, IFRD1, IFRD2, IFT57, IL12RB2, IL15RA, IL2, IL21, IL2RA, IL3, IMP3, IMP4, IPO4, IRAK1BP1, IRF4, IRF8,
ISG15, ISG20, JAGN1, JAML, JOSD1, JUN, KARS1, KCNK5, KCNQ5, KDELR2, KDM2B, KGD4, KLHDC4, KLRC1, KLRC4, KRR1, KRTCAP2, KSR1, KTI12, KYAT3, L2HGDH, LAD1, LAG3, LARP4, LAS1L,
LDHA, LIF, LIPG, LLPH, LMAN1, LONP1, LONRF1, LRRC59, LSM7, LTA, LTV1, LYRM4, M6PR, MAK16, MAOA, MAP2K3, MAPK6, MARCKSL1, MCM2, MCM6, MCM7, MDFIC, MED7, MEMO1, METAP1,
METAP2, METTL1, METTL16, MIF, MIS18BP1, MLKL, MMACHC, MORF4L2, MPHOSPH10, MPHOSPH6, MRFAP1, MRFAP1L1, MRPL1, MRPL11, MRPL15, MRPL16, MRPL19, MRPL2, MRPL20, MRPL36, MRPL40, MRPL42, MRPL45, MRPL47, MRPL50,
MRPL51, MRPL54, MRPS10, MRPS18A, MRPS18B, MRPS22, MRPS27, MRPS28, MRPS33, MRPS6, MTAP, MTRR, MX1, MX2, MYBBP1A, MYO10, NAA20, NAF1, NAMPT, NARS1, NCS1, NDUFA12, NDUFAB1, NDUFAF2, NDUFAF4,
NDUFB6, NDUFC2, NDUFC2-KCTD14, NDUFV2, NEK6, NELFE, NFKB1, NFKBIB, NFKBID, NHP2, NIBAN1, NIFK, NIP7, NKAIN1, NLGN2, NMD3, NME6, NOB1, NOC2L, NOC3L, NOC4L, NOLC1, NOP10, NOP14, NOP16,
NOP2, NOP56, NPM1, NPM3, NR4A2, NR4A3, NSD2, NSFL1C, NSUN2, NTMT1, NUDT2, NUFIP1, NUP54, NUP62, NUTF2, OLA1, ORC1, ORC2, ORC6, OTUD6B, P4HB, PA2G4, PABPC4, PAM16, PARL,
PDAP1, PDCD11, PDCD1LG2, PDCD5, PDIA6, PDXK, PEBP1, PECR, PERP, PES1, PFDN2, PFDN6, PFKL, PGK1, PHB1, PHB2, PHF6, PHGDH, PIM1, PIM3, PIN1, PITHD1, PKM, PLA2G12A, PLAC8,
PLAC9, PLEK, PLK3, PLP2, PLRG1, PLSCR1, PNO1, POGK, POGLUT2, POLDIP2, POLE4, POLR1B, POLR1C, POLR1G, POLR2D, POLR2H, POLR3D, POMP, PPAN, PPAN-P2RY11, PPIA, PPID, PPIF, PPP5C, PRDX1,
PRDX3, PRELID2, PRELID3B, PREP, PRKCI, PRMT1, PRPF19, PRPF31, PSMA1, PSMA3, PSMA4, PSMA5, PSMA6, PSMA7, PSMB2, PSMB3, PSMB4, PSMB5, PSMB6, PSMB7, PSMC2, PSMC4, PSMC5, PSMC6, PSMD11,
PSMD12, PSMD2, PSMD6, PSMD7, PSME3, PSMG2, PSMG3, PTMA, PTPRF, PTPRS, PUS10, PUS7, PUS7L, PWP1, PWP2, PYCR3, QTRT2, RAB34, RAB8B, RANBP1, RANGRF, RARS1, RBBP7, RBM17, RBM3,
RBMX, RBMX2, RBX1, RCL1, REL, RGS1, RGS16, RILPL2, RNASEH2B, RNPEP, RPAP3, RPF2, RPL10A, RPL10L, RPL11, RPL13, RPL15, RPL18, RPL27, RPL29, RPL3, RPL36, RPL7A, RPL7L1, RPL9,
RPN1, RPP40, RPS12, RPS13, RPS17, RPS19BP1, RPS2, RPS23, RPS28, RPS6, RRN3, RRN3P2, RRP15, RRP1B, RRP8, RRP9, RSAD2, RSL1D1, RSL24D1, RUVBL1, RUVBL2, SAP18, SAP30, SCO1, SDHB,
SELENOI, SEMA4C, SEMA7A, SENP3, SERBP1, SERPINB9, SERPINE2, SHQ1, SIGMAR1, SINHCAF, SIVA1, SKA3, SKIC8, SLAMF1, SLAMF7, SLC16A1, SLC19A1, SLC19A2, SLC1A4, SLC25A1, SLC25A13, SLC25A33, SLC25A39, SLC29A1, SLC29A2,
SLC31A1, SLC35F2, SLC43A3, SLC4A7, SMN1, SMN2, SMYD1, SMYD2, SNRPC, SNRPD1, SNRPD2, SNU13, SPIRE1, SPRY1, SSR4, ST13, ST13P4, ST13P5, ST6GALNAC4, STIP1, STK39, STOML2, STRAP, STX11, SUMO2,
SYNGR2, TADA2A, TAF1D, TAGAP, TARS1, TAX1BP3, TBC1D24, TBC1D7, TBL2, TBL3, TBX21, TCP1, TDG, TFDP1, TFDP3, TFRC, THG1L, THOC3, THUMPD1, TIGIT, TIMCC, TIMM10, TIMM17A, TIMM50, TIMM8B,
TLCD1, TMEM11, TMEM147, TMEM238, TMEM70, TNF, TNFRSF21, TNFRSF4, TNFRSF9, TNFSF11, TNFSF14, TNFSF4, TNIP3, TOMM20, TOMM40, TOMM5, TOMM6, TOMM7, TOMM70, TOP1, TOP1MT, TOP2A, TRA2A, TRMT61A, TRNT1,
TSFM, TSPAN6, TSR2, TUBA1B, TUFM, TXN, TXNL1, TXNRD3, U2AF1, UBALD2, UBE2L6, UBE2Q2, UBE2V2, UBIAD1, UBTD2, UBXN2A, UHRF1, UQCRB, USP10, USP18, USP41P, UTF1, UTP11, UTP15, UTP4,
UTP6, UXT, VCP, VDAC1, WDR12, WDR18, WDR3, WDR36, WDR43, WDR55, WDR74, WDR75, WDR77, WEE1, XCL1, XCL2, XPOT, YARS2, YBX1, YBX3, YRDC, YWHAE, ZBTB32, ZCCHC10, ZDHHC23,
ZMYND19, ZNHIT3, ZNRD2, ZSWIM7, ZWINT

Gene set: PMC8987207-DataSheet 1.xls-Fig 1G-CD8 TCR Specific UP
Study: PMC8987207
